ZNF101 (zinc finger protein 101)
Homo sapiens, ChEA3 tissue library, osteoblast

Content: genes co-expressed with the factor in samples of this tissue

Co-expressed genes (300):
TCF23, GPR82, MAS1, USHBP1, CA14, RBM47, NSG1, CTC-281F24.3, LRG1, SIGLEC10, WDR74, DRC8, RHBG, NET1, RP11-58E21.1, CCDC148, ZNF354B, MARVELD3, MYO1F, AC007040.11, FUT2, CABP4, FBXO48, TVP23C, H2BC26,
SLC16A10, MEIOC, OR1X1P, TCEANC2, MS4A10, PSMG4, CTB-159G17.3, PSMC3IP, CDH12, SPATA21, SPIB, ITGAX, HLA-V, CSF2RA, ALG14, CASP16P, ACSL6, NDUFAF6, EFCAB11, TMBIM7P, PDCD6IPP2, WDR43, LDHBP1, AP4S1, TCEAL2,
SACK1A, CIMIP5, OR4C3, SLC3A1, IKZF3, ESF1, NECTIN4-AS1, PRB1, CCL5, HMGN5, KCNJ6, HINT3, OLA1P2, LCN8, ZNF157, MORN3, C1orf115, MYT1L, MRPL42, FAM153A, RASSF3, SLC11A1, DNAAF1, PCNPP2, SEC14L3,
IGHVII-30-43, BORCS8, RP11-467J12.4, XKR9, HYAL4, BTBD17, ASPHD1, GEMIN6, C1orf210, ELOC, IGHG1, UTP11, RRP8, XKR4, C9orf85, ZC3H8, CRYBB2P1, ABHD1, MEFV, VIL1, NME7, AC093826.1, CCDC88B, CENPB, AC131263.1,
GUCY2EP, CCDC90B, ARHGAP11A, GABRG3, FAM74A4, IFT54, MTHFD2L, CFAP251, COX6B2, AC016712.1, ZNF850, PNLIPRP1, RAD51C, FOXA2, ALDH1L1, RNFT2, NDUFV3, ZNF835, CCDC34, PAIP2B, SCIMP, AC092933.4, AC007347.1, SLC9A4, CACNG8,
MOCS2, CEACAM22P, HYKK, CTRC, POU2AF1, HMGB1P39, BPIFA2, RPUSD4, EPPIN, ABHD12B, CEACAM1, CTB-134H23.3, KBTBD12, KLB, SLC5A5, SAP18, TSLIG3C, NSRP1, C12orf60, NDUFB1, GDF11, UPB1, CDHR4, RP11-231P20.2, RP11-390M11.1,
CHCHD7, LAIR1, CMSS1, ZNF506, RP11-2I17.1, CYTH4, CA11, SCRT2, PPIAL4G, CWC27, DSCAML1, ZNF707, HIRIP3, PCDHB1, PRSS27, LLPH, RND1, LRMDA, AC011380.8, RPS6KA5, DCX, ZNF326, MOGAT3, GXYLT1, CREB3L3,
VSIG1, AC005086.2, HES2, RP11-566K19.12, COA8, CATIP, C22orf46P, BNIP3P37, SLC25A21, PRAMEF7, TSR2, PIWIL3, SPACA6, NFKBIB, PALM3, AC109486.1, MYO3B, CCDC13, CEP43, GRAMD4P3, IGIP, LRRC69, RP11-814E24.1, UPF3B, MCF2L2,
DSG3, NUDCD2, RP11-362F19.2, AL354828.2, AC110926.4, CFAP92, NIBAN3, RP11-66N5.2, DUX4L19, EIF4E1B, RAB13, H2BC11, MKRN9P, TAF3, LCK, SMIM10L1, AC243687.1, CHRNA7, PSMD9, SVOPL, MYOZ3, SNRPF, BBLN, TMEM45B, PABIR3,
EPB41L4A, GRAP2, GDPGP1, ACKR2, RP11-356I18.1, HTR3E, CH17-472G23.2, PTPN2, RPS6P20, ARL17B, TVP23A, GSTO2, LIM2, CMC2, PYHIN1, CIAO2A, SYF2, SSX2B, SPATA31D4, NSMCE2, MRPS28, SAG, ORC4, TNFRSF9, AKR1D1,
HNRNPA1P54, RPS19, CYP4F11, SELENOK, BCAS4, CSKMT, TMEM78, PLEKHA4, ZRSR2, ZNF774, MAP3K15, FMC1, CYP4F3, KLF17, TMA7, P2RX5-TAX1BP3, MTFMT, DGCR6L, SH2D3A, SNF8, MRPS5, ATP1B4, H2AC25, RPL26, TMEM40,
CLEC17A, CDC20B, RPS27L, AL049794.1, ASRGL1, MRPS18C, TAF15, CCDC141, ZNF3, CYP4F8, CCR4, TRAPPC5, SIAE, SLC14A2, C22orf39, TCEAL3, ADIPOQ, ASB3, ZSWIM9, RP11-849H4.2, TUBD1, HNRNPH3, RPL36AL, DAND5, RPS2
